Organism: Candida parapsilosis CDC317
Source: Gene Ontology annotations
Aspect: biological process
Evidence codes: IEA electronic annotation

Genes annotated directly (3):
- CPAR2_102310 (DNA ligase (ATP)): acts upstream of or within, IEA
- DNA2 (bifunctional ATP-dependent DNA helicase/ssDNA endodeoxyribonuclease): acts upstream of or within, IEA
- CPAR2_206860 (chromatin-binding protein): acts upstream of or within, IEA

GO term: Okazaki fragment processing involved in mitotic DNA replication
Any DNA replication, Okazaki fragment processing that is involved in mitotic cell cycle DNA replication.
Identifier: GO:1903461
Synonyms: DNA replication, Okazaki fragment processing involved in DNA replication involved in S phase involved in mitotic cell cycle; DNA replication, Okazaki fragment processing involved in DNA replication involved in S-phase involved in mitotic cell cycle; DNA replication, Okazaki fragment processing involved in mitotic nuclear cell cycle DNA replication
Parent terms: is a DNA replication, Okazaki fragment processing; is a mitotic cell cycle process; part of mitotic DNA replication
